# Thrombocytopenia 9

Organism: Rattus norvegicus
Source: Rat Genome Database disease ontology annotations
Evidence codes: ISO sequence orthology

An autosomal dominant condition characterized by low platelet counts in the absence of significant bleeding tendency. Caused by heterozygous mutation in the THPO gene on chromosome 3q27.

Genes annotated directly (1):
- Thpol1 (thrombopoietin like 1): ISO from OMIM; ISO from ClinVar PMID:25741868

Identifier: DOID:9006669
Synonyms: THC9; Thrombocytopenia, autosomal dominant 9
Parent terms: is a thrombocytopenia
